Gene list: Epilepsy
Species: Homo sapiens
Database: Harmonizome dataset CTD Gene-Disease Associations
Description: A brain disease that is characterized by the occurrance of at least two unprovoked seizures resulting from a persistent epileptogenic abnormality of the brain that is able to spontaneously generate paroxysmal activity and typically manifested by sudden brief episodes of altered or diminished consciousness, involuntary movements, or convulsions. (Human Disease Ontology, DOID_1826)
Link: http://ctdbase.org/detail.go?type=disease&acc=MESH:D004827
Set type: disease
Association: gene-disease associations by manual literature curation
Measurement: association by literature curation

Genes (450):
FOS, SLC12A5, GRIN2A, TSC1, SPARCL1, L2HGDH, UBE3A, AUTS2, VDAC2, ILK, FLNA, ERN1, KCNAB2, OPRD1, VDAC1, SLC12A2, BDNF, ABCB1, PCDH19, P2RX4, P2RX2, POLG, KCNH1, SLCO1A2, TXNRD1,
CHD2, SCN8A, AKT1, CNTNAP2, GRIN2B, GPX1, STAMBP, SCN1A, GABRB3, MEF2C, KCNQ2, GRM1, SCN2A, FOSB, NPY2R, STX1B, TSC2, ADRA2A, RAB39B, SYNGAP1, SELENOW, GFAP, ALB, SLC4A10, NPY,
SLC1A1, FOLR1, SLC1A2, SLC1A3, OPRM1, CHRM1, CHRM2, POMC, CASP3, MAPK3, MAPK1, CYP3A4, TNF, NOS2, CAT, GABRA1, JUN, BAX, BCL2, PRL, IL1B, GABRG2, GSK3B, KCNH2, CRH,
IL6, SLC22A2, DRD2, CALCA, TH, GRIA2, SOD2, CYP3A5, TP53, DUSP1, GAD1, EGR1, CALB1, TAC1, CREB1, SULT1A1, CYP2C19, VEGFA, CTNNB1, CYP2D6, DRD1, CNR1, GRIN1, GAD2, RGS4,
NR1I2, GABRB2, ARC, GNAI2, RELA, TAGLN, RELN, BCL2L1, S100A9, NR3C1, IGF1, GABRA2, PENK, PDE4B, GABRD, GRIA1, SOD1, GABRA4, SLC22A7, NOS1, NR4A1, ALDH1A1, NUCLEOLIN, NUPR1, ABCC1,
HMOX1, CASP9, PDYN, PARP1, ABCC2, LHB, SLC17A7, HMGCS1, TRH, AGT, TNFSF11, GSTM1, JUNB, PRKCB, CCL2, OPRK1, APP, NTRK2, BBC3, MYC, SERPINE1, RAC1, GJA1, CASP7, IFNG,
CASP8, FAS, PRKCD, IL10, GADD45A, FASLG, PPL, MAPK8, UGT1A1, CDKN1A, MBP, ABCG2, CYP2E1, GNAS, WIPI1, COMT, GABRB1, VCAM1, BMP4, NFKB1, AVP, GRIN2C, PLCD4, CXCL8, GRIA3,
HSPA8, ATP2A2, ADRA1B, CCND1, GABRA6, VIM, FGF2, COL1A2, MAPK14, ICAM1, GRIK5, CDKN1B, SLC6A2, SLIT2, ANXA5, MCL1, ADORA2A, FABP1, ASNS, HRH1, GRIK2, SLC17A6, CYP2C9, REN, CCND3,
VAV2, DDIT3, GOT1, IGFBP3, ANXA4, GAL, MAP2, NR4A2, NTF3, FYN, PTGS2, CAMK2D, SGK1, SLC20A1, EGR2, CYP1A2, PPP1R1B, NR0B2, GSTP1, CCNA2, G6PC1, CYP2B6, PER2, SYN2, IL1A,
PTEN, ABCC3, TLR4, IGF1R, PPM1A, HOMER1, ACO2, GLUL, CTSD, S100A8, ADCY5, MAOB, HPCA, GPD2, NFE2L1, CP, RHEB, ST13, TGFBR3, PPARA, EGR3, SOX11, GCNT2, CDC6, RRM2,
PPP3CA, LPL, HSPA1A, CYCS, POR, GPX3, SELL, ARL6IP5, FNDC4, GCLC, KCNN2, KYAT1, TKT, TGFB1, GPAM, SDC4, ALPP, GOT2, PVALB, PGD, NGF, CTSL, CAMK4, CDKN2A, DHFR,
UGDH, IGFBP5, CYP1A1, CDK2, SLC28A2, GRK6, EDN1, CRHR1, FOSL2, NELFA, OGFOD1, CCKBR, APOE, EZR, C3, ITPKA, MPO, GATA3, DEPP1, NPPA, INHBE, GDPD3, GNAI3, MMP3, CALR,
HSPA5, HTR2C, CAMK2A, SERPINB1, RGS2, SLC22A3, SCNN1A, COL1A1, PRKCE, HSP90AA1, AVPR1A, INS, TNFRSF11B, FGF8, HTR2A, APAF1, REM2, THBS1, RARA, TEX261, CCL5, NQO1, EGFR, ADRA2C, SPTLC2,
IL4, GHR, TGFB3, SCD, ATP7A, MAP2K2, NFKBIA, ABAT, RCAN1, CKB, SLC6A4, ACHE, CFLAR, PPP1CB, CACNA1A, ATP5F1D, PDCD5, CXCL1, CREM, SRXN1, HPCAL1, ANXA1, ADCY7, NTNG1, CCNE1,
RAD23A, DDR1, CITED2, TRHR, EDNRB, MIB1, UBE2C, MCM2, MSMO1, SRC, TFAP2A, UGT2B17, CCL3, ITGA5, CYP2C8, SLC22A1, MAOA, VDR, PRKCG, GRIK1, PER1, GSTA2, CDH2, SLC2A1, MKI67,
AREG, INHBA, GCLM, CTSK, SMPD1, CALM2, NPY1R, OXT, GRK5, FGFR1, SLC2A3, EPHX1, SLC16A1, PIK3R3, CDK5, SOX4, EPRS1, ANXA11, EFNA1, ELK1, LAMB1, GPR83, KLHL7, KPNB1, PRKCZ,
ID2, SLC3A2, ADORA1, UGT1A6, NGFR, KLK6, SYT12, DNAJB14, SPARC, NOCT, AXIN2, ANXA6, ROCK2, AHCYL1, FA2H, JUND, SLC18A2, CEBPB, FMO2, PPIF, IFITM1, PDE10A, WNT3A, MORF4L1, GABPA,
RPL21, PIP4K2A, XIAP, GDNF, PTK2B, CEBPD, ATP1A2, DRD4, ANKRD1, LDHB, FGF1, MAP1B, MMP16, CSNK1A1, TCF7, CD40, GRN, THUMPD1, WFS1, NPTX2, CDC42, HTR1A, GABBR1, P2RX7, EPO
